PE(22:6(4Z,7Z,10Z,13Z,16Z,19Z)/22:5(4Z,7Z,10Z,13Z,16Z))
Homo sapiens, Harmonizome dataset HMDB Metabolites of Enzymes

Link: http://www.hmdb.ca/metabolites/HMDB09703
Set type: metabolite
Association: protein-metabolite associations by manual literature curation
Measurement: association by literature curation

Genes (42):
- PLSCR5 (phospholipid scramblase family member 5)
- PLA2G6 (phospholipase A2 group VI)
- PLA2G1B (phospholipase A2 group IB)
- PEBP4 (phosphatidylethanolamine binding protein 4)
- PLSCR1 (phospholipid scramblase 1)
- PEBP1 (phosphatidylethanolamine binding protein 1)
- PLA2G10 (phospholipase A2 group X)
- ATP11A (ATPase phospholipid transporting 11A)
- PLD4 (phospholipase D family member 4)
- PLA2G5 (phospholipase A2 group V)
- PLA2G4B (phospholipase A2 group IVB)
- PLA2G2F (phospholipase A2 group IIF)
- ATP10D (ATPase phospholipid transporting 10D (putative))
- SELENOI (selenoprotein I)
- PLA2G3 (phospholipase A2 group III)
- ATP8B4 (ATPase phospholipid transporting 8B4 (putative))
- PLA2G2D (phospholipase A2 group IID)
- PLTP (phospholipid transfer protein)
- PLD3 (phospholipase D family member 3)
- ATP10B (ATPase phospholipid transporting 10B (putative))
- PISD (phosphatidylserine decarboxylase)
- ATP10A (ATPase phospholipid transporting 10A (putative))
- PLA2G12B (phospholipase A2 group XIIB)
- ABHD4 (abhydrolase domain containing 4, N-acyl phospholipase B)
- PLSCR2 (phospholipid scramblase 2)
- CEPT1 (choline/ethanolamine phosphotransferase 1)
- PLD1 (phospholipase D1)
- PEMT (phosphatidylethanolamine N-methyltransferase)
- PLA2G2E (phospholipase A2 group IIE)
- ATP8A1 (ATPase phospholipid transporting 8A1)
- ATP8B3 (ATPase phospholipid transporting 8B3)
- PLA2G4A (phospholipase A2 group IVA)
- PLSCR4 (phospholipid scramblase 4)
- ATP11B (ATPase phospholipid transporting 11B (putative))
- ATP8B1 (ATPase phospholipid transporting 8B1)
- ATP8A2 (ATPase phospholipid transporting 8A2)
- NAPEPLD (N-acyl phosphatidylethanolamine phospholipase D)
- ATP9A (ATPase phospholipid transporting 9A)
- ATP8B2 (ATPase phospholipid transporting 8B2)
- PLSCR3 (phospholipid scramblase 3)
- PLD2 (phospholipase D2)
- ATP11C (ATPase phospholipid transporting 11C (ATP11C blood group))
